Disease: Cold Injury
Species: Rattus norvegicus
Database: Rat Genome Database disease ontology annotations
Description: A physical injury caused by exposure of the body to extremely low ambient temperatures that may lead to loss of body parts, or in extreme cases, death. Examples of cold injury are FROSTBITE and CHILBLAINS.
Identifier: DOID:9001959
Synonyms: Cold Injuries
Parent terms: is a Wounds and Injuries
Child terms with annotated genes: Frostbite (4)
Evidence codes: IEP expression pattern

Genes annotated directly (2):
- Cast (calpastatin): IEP PMID:27765842
- Sik1 (salt-inducible kinase 1): IEP PMID:27765842

Further genes annotated to more specific terms (4):
- Rnaseh2b (ribonuclease H2, subunit B)
- Samhd1 (SAM and HD domain containing deoxynucleoside triphosphate triphosphohydrolase 1)
- Sting1 (stimulator of interferon response cGAMP interactor 1)
- Trex1 (three prime repair exonuclease 1)
